MHC protein binding
Xenopus tropicalis, Gene Ontology annotations

Binding to a major histocompatibility complex molecule; a set of molecules displayed on cell surfaces that are responsible for lymphocyte recognition and antigen presentation.

Identifier: GO:0042287
Synonyms: major histocompatibility complex binding
Parent terms: is a signaling receptor binding
Child terms with annotated genes: MHC class I protein binding (1); MHC class II protein binding (1)
Aspect: molecular function
Evidence codes: IBA biological aspect of ancestor; IEA electronic annotation

Genes annotated directly (4):
- tap2 (transporter 2, ATP-binding cassette, sub-family B (MDR/TAP)): enables, IEA
- marchf8 (membrane associated ring-CH-type finger 8): enables, IBA
- LOC116406716 (transporter 2, ATP binding cassette subfamily B member): enables, IEA
- marchf1 (membrane associated ring-CH-type finger 1): enables, IBA

Further genes annotated to more specific terms (2):
- cd74 (CD74 molecule)
- cd8b (CD8 subunit beta)
